# RP11-115H15.1

Organism: Homo sapiens
Source: miEAA, NPInter mature

microRNAs (3):
hsa-miR-342-3p, hsa-miR-212-5p, hsa-miR-362-5p
